# spermatogenic failure 36

Organism: Xenopus tropicalis
Source: Alliance of Genome Resources disease annotations
Evidence codes: IEA electronic annotation

A spermatogenic failure characterized by spermatozoa showing anomalies of the head, acrosome, and nucleus of the sperm resulting in reduced fertility that has material basis in heterozygous mutation in the PPP2R3C gene on chromosome 14q13.2.

Associated genes (1):
- ppp2r3c (protein phosphatase 2 regulatory subunit B', gamma): implicated via orthology, IEA based on PPP2R3C (Hsa)

Identifier: DOID:0111921
Synonyms: SPGF36
Parent terms: is a autosomal dominant disease; is a spermatogenic failure
